Organism: Mus musculus
Source: miEAA, GO Annotations indirect mature

microRNAs (8):
mmu-miR-324-3p, mmu-miR-222-3p, mmu-miR-7b-5p, mmu-miR-206-3p, mmu-miR-425-5p, mmu-miR-19b-3p, mmu-miR-181a-5p, mmu-miR-1a-3p

microRNA set: vascular transport (GO:0010232)
